Gene list: PMC11462941-CAS-115-2947-s001.pdf-85-ZNF616_ZNF616
Species: Homo sapiens
Database: Harmonizome dataset Rummagene Transcription Factor Associations 2026
Study: PMC11462941
Set type: transcription factor
Association: gene-transcription factor associations from automated text-mining of biomedical literature
Measurement: association by text-mining

Genes (49):
ARL14EP, ZCRB1, MRPL40, RIPPLY2, KIF3B, CD276, ZKSCAN2, TSPYL4, SFT2D1, CASK, SLC26A6, ARFGAP1, LYSET, EPC2, PUS1, ARL5A, LRRC26, TRIO, TAF9, BMI1, ABCG1, TKFC, WDR90, ZNF675, TBC1D31,
YWHAE, SENP7, SETD1A, TLE3, UBXN2A, ANO8, CEP104, MYO16, SRRM5, NRXN3, APOBEC3D, SLC35E2B, CTSC, GZMM, MGMT, EFCAB13, CTDNEP1, ATL2, MRPS2, LHFPL4, PLEKHG3, CCL20, SLC6A13, NSUN7
